ZBTB43
Homo sapiens, miEAA, miRTarBase mature

microRNAs (71):
- hsa-miR-1202
- hsa-miR-1234-3p
- hsa-miR-125a-3p
- hsa-miR-1307-3p
- hsa-miR-142-5p
- hsa-miR-153-3p
- hsa-miR-1915-5p
- hsa-miR-193b-3p
- hsa-miR-204-5p
- hsa-miR-211-5p
- hsa-miR-3194-5p
- hsa-miR-3622a-3p
- hsa-miR-3622b-3p
- hsa-miR-378a-5p
- hsa-miR-3934-5p
- hsa-miR-3972
- hsa-miR-4446-5p
- hsa-miR-448
- hsa-miR-4638-5p
- hsa-miR-4662a-3p
- hsa-miR-4719
- hsa-miR-4755-5p
- hsa-miR-4780
- hsa-miR-5003-3p
- hsa-miR-5006-3p
- hsa-miR-5006-5p
- hsa-miR-500a-3p
- hsa-miR-501-3p
- hsa-miR-502-3p
- hsa-miR-548a-5p
- hsa-miR-548ab
- hsa-miR-548ad-5p
- hsa-miR-548ae-5p
- hsa-miR-548ak
- hsa-miR-548am-5p
- hsa-miR-548ap-5p
- hsa-miR-548aq-5p
- hsa-miR-548ar-5p
- hsa-miR-548as-5p
- hsa-miR-548au-5p
- hsa-miR-548av-5p
- hsa-miR-548ay-5p
- hsa-miR-548b-5p
- hsa-miR-548bb-5p
- hsa-miR-548c-5p
- hsa-miR-548d-5p
- hsa-miR-548h-5p
- hsa-miR-548i
- hsa-miR-548j-5p
- hsa-miR-548k
- hsa-miR-548l
- hsa-miR-548o-5p
- hsa-miR-548w
- hsa-miR-548y
- hsa-miR-5587-5p
- hsa-miR-559
- hsa-miR-5590-3p
- hsa-miR-5692a
- hsa-miR-580-5p
- hsa-miR-6131
- hsa-miR-623
- hsa-miR-640
- hsa-miR-6765-3p
- hsa-miR-6780b-3p
- hsa-miR-6790-3p
- hsa-miR-6804-3p
- hsa-miR-6821-3p
- hsa-miR-7107-5p
- hsa-miR-764
- hsa-miR-8054
- hsa-miR-95-5p
